Organism: Homo sapiens
Source: Rat Genome Database disease ontology annotations
Evidence codes: IAGP association of genotype and phenotype

Genes annotated directly (1):
- PSMD12 (proteasome 26S subunit, non-ATPase 12): IAGP from ClinVar; IAGP from OMIM; IAGP from ClinVar PMID:25741868; 1 more

Disease: Stankiewicz-Isidor Syndrome
A neurodevelopmental disorder characterized by delayed psychomotor development, intellectual disability, behavioral disorders, mild craniofacial anomalies, and variable congenital defects of the cardiac and/or urogenital systems.
Identifier: DOID:9006298
Synonyms: PSMD12-RELATED CONDITION; STISS
Parent terms: is a syndrome; is a Neurodevelopmental Disorders; is a Multiple Abnormalities
